# TG(18:2(9Z,12Z)/18:3(6Z,9Z,12Z)/18:3(9Z,12Z,15Z))

Organism: Homo sapiens
Source: Harmonizome dataset HMDB Metabolites of Enzymes
Set type: metabolite
Association: protein-metabolite associations by manual literature curation
Measurement: association by literature curation

Genes (34):
APOA1, APOA4, APOA5, APOB, APOC3, APOE, CD36, CEL, CES1, CETP, CPT1A, CPT1B, CPT2, DGAT1, DGAT2, LIPA, LIPC, LIPE, LIPF, LIPG, LPL, MGLL, MOGAT1, MOGAT2, MOGAT3,
MTTP, P4HB, PLB1, PNLIP, PNLIPRP1, PNLIPRP2, PNPLA3, PNPLA4, SLC27A1

Link: http://www.hmdb.ca/metabolites/HMDB52644
